# TEMOZOLOMIDE

Organism: Homo sapiens
Source: DGIdb

Targets (20):
- ALK (ALK receptor tyrosine kinase): JAX-CKB
- ARID1A (AT-rich interaction domain 1A): JAX-CKB
- ATM (ATM serine/threonine kinase): CGI, CIViC, JAX-CKB
- ATR (ATR checkpoint kinase): CGI
- ATRX (ATRX chromatin remodeler): CIViC
- BRCA2 (BRCA2 DNA repair associated): CIViC
- CDKN2A (cyclin dependent kinase inhibitor 2A): JAX-CKB
- CSF2 (colony stimulating factor 2): NCI
- GSTP1 (glutathione S-transferase pi 1): PharmGKB
- H2AX (H2A.X variant histone): NCI
- HDAC4 (histone deacetylase 4): PharmGKB
- IDH1 (isocitrate dehydrogenase (NADP(+)) 1): JAX-CKB
- MGMT (O-6-methylguanine-DNA methyltransferase): CIViC, ClearityFoundationBiomarkers, NCI, PharmGKB
- MSH6 (mutS homolog 6): JAX-CKB, NCI
- MYC (MYC proto-oncogene, bHLH transcription factor): CGI
- PIK3CA (phosphatidylinositol-4,5-bisphosphate 3-kinase catalytic subunit alpha): JAX-CKB
- PRL (prolactin): NCI
- PTEN (phosphatase and tensin homolog): JAX-CKB
- SLFN11 (schlafen family member 11): CIViC
- TP53 (tumor protein p53): CIViC, JAX-CKB
